# GO0070032 synaptobrevin 2 snap 25 syntaxin 1a complexin i complex

Organism: Rattus norvegicus
Source: miEAA, miRWalk GO mature

microRNAs (10):
- rno-miR-128-3p
- rno-miR-146a-5p
- rno-miR-24-3p
- rno-miR-290
- rno-miR-298-5p
- rno-miR-29a-3p
- rno-miR-29b-3p
- rno-miR-29c-3p
- rno-miR-30a-5p
- rno-miR-497-5p
